Organism: Homo sapiens
Source: ChEA3 tissue library, lung
Content: genes co-expressed with the factor in samples of this tissue

Co-expressed genes (300):
TSPAN10, SLC28A2, ST8SIA1, C5orf63, NUGGC, WDR31, DACT3, CCL16, TTI2, GTF2IRD2, MARCKSL1P2, GPR137C, NPHP1, ANKRD30B, CHAF1B, PTCH2, ZNF781, DNAL1, S1PR3, TMEM120B, ZNF835, OAZ3, ARGFXP1, DDX25, SIAE,
AC098614.2, SLC24A4, EFCAB12, SCLY, ZFR2, FKRP, H4C1, GREB1, MICA, RTCA, PLEKHJ1, ZNF3, OR51E2, SLC15A1, ZNF500, DBP, DDX19A, H4C9, PSPN, LASP1NB, H4C11, SERAC1, H2BC3, PCDHGB8P, SHF,
ZNF638, ISCA1, PLCD4, MRPS17P1, RPLP0P2, H3C12, ZNF286B, XPNPEP3, BLTP3A, ANKRD62, ICA1L, H2AC12, ARGFX, H3P4, CTC1, TUBD1, AZU1, AKIP1, ZNF90P3, MAPK9, OSBPL10, PPIAL4G, ADGRD2, TCEANC2, GSTO2,
H4C2, E2F3P2, YIPF4, AC002429.5, ANKS4B, KIN, NKAP, ZNF277, LILRA5, ATP5PD, RP11-566K19.12, SEC22A, NOX5, ZNF382, GABPB2, ALG14, AMT, LGR6, ZNF556, AC111200.2, SATB2, FBXO48, MAPK12, C3orf70, SLC1A6,
VENTX, ZNF284, GNPTAB, DAND5, NDRG3, TCF7L1, PGPEP1, H2AC7, RP11-252A24.2, ADPRHL1, DAGLB, SLC16A10, SFI1, AC008686.1, HEMK1, KCNMB4, XYLT2, TAF8, MYH7B, RP11-628J14.1, ZNF66, VPS50, KIAA0586, RPS3AP46, PGBD4,
CELF5, TMEM107, BCL10, OPRK1, RP11-229P13.2, OR7D2, SPIB, C5AR2, EXOSC6, MMS22L, ASB18, CDC5L, H3C13, CELF4, PCDHGB6, ZSWIM1, H4C13, HINT3, TRMT9B, NPFFR1, ZNF383, NOVA1, MOBP, CNGB1, FAM76A,
RP11-333E13.4, PCBD2, TMPRSS11B, RPL7L1, MIGA1, CPEB1, NMNAT1, YEATS2, SLC25A45, CTD-2369P2.10, AP1M1, SKP2, TLCD2, CNR2, TEDDM1, SRARP, KY, DFFB, BRIX1, ZNF8, RNFT2, VTI1A, PEX26, ZNF674, HLCS,
TCF23, POMZP3, BPNT1, TMEM266, RP11-551L14.4, TMEM130, RHD, H3C15, H3C14, CPT2, GCM1, H2BC11, EFCAB11, TRUB2, DNAI4, H2AC15, ZNF623, RIPPLY3, SLC5A5, HRK, SLC25A48, FANCD2, MSX1, AC002314.4, MAS1,
SPAG7, U91328.2, MTHFD2P1, FAM110D, ZNF19, NIFKP4, ZNF321P, INTS10, ZNF285, CCNDBP1, CACNG8, AC004386.4, ETFBKMT, CDKL1, SUMO2P17, DISP2, LGI1, NPAP1P3, ACOXL, SRGAP2B, SLC29A4, HINFP, H2AC4, TBR1, C20orf144,
PLXDC1, NDUFS7, ADAMTS18, TMEM41A, MIR9-1HG, ACYP2, HES7, GFOD2, RND2, PTCHD1, UBE2Q2P1, CCDC24, TTF2, CNDP1, ZNF7, TAF1D, LRRC2, RASGRP3, MORN3, CCDC27, TCEANC, POM121L9P, NGRN, H2BC26, KIF6,
PPIL6, ZNF200, H4C6, SUZ12P1, MITD1, LRRD1, ADRB1, AS3MT, SGO1, HAMP, CEP43, ZNF891, METTL2B, MEIOC, CFAP251, ZNF785, CATSPERG, YWHAQP5, CRX, KCNMB1, PRMT7, RP1-296G17.3, SPRYD4, EPHA3, FUT2,
EMX2, ABHD1, GRIA4, DPP9, ARIH1, BAG4, ZNF850, ABC7-42418200C9.1, KB-1980E6.2, FEM1A, GPLD1, AC007040.11, ZNF347, H2BC10, MTO1, MROH8, AP3B2, RP11-354K4.1, H3C3, SYCP3, ZNF688, GPR35, POLN, ZNF557, RPS2P45

Transcription factor: ZSCAN5A (zinc finger and SCAN domain containing 5A)
